# transforming growth factor beta receptor activity, type III

Organism: Mus musculus
Source: Gene Ontology annotations
Aspect: molecular function
Evidence codes: ISO sequence orthology

Combining with transforming growth factor beta to initiate a change in cell activity; facilitates ligand binding to type I and type II TGF-beta receptors.

Genes annotated directly (1):
- Tgfbr3 (transforming growth factor, beta receptor III): enables, ISO

Identifier: GO:0070123
Synonyms: type III TGF-beta receptor activity; type III TGFbeta receptor activity; type III transforming growth factor beta receptor activity
Parent terms: is a transforming growth factor beta receptor activity
